GO term: positive regulation of pheromone response MAPK cascade
Species: Candida parapsilosis CDC317
Database: Gene Ontology annotations
Description: Any process that activates or increases the frequency, rate or extent of a pheromone response MAPK cascade.
Identifier: GO:0062038
Parent terms: is a positive regulation of MAPK cascade; is a regulation of pheromone response MAPK cascade
Regulates: positively regulates pheromone response MAPK cascade
Aspect: biological process
Evidence codes: IEA electronic annotation

Genes annotated directly (3):
- CSC25 (Ras family guanine nucleotide exchange factor): acts upstream of or within, IEA
- CST20 (mitogen-activated protein kinase kinase kinase kinase): acts upstream of or within, IEA
- RAS1 (Ras family GTPase): acts upstream of or within, IEA
